Organism: Danio rerio
Source: FishEnrichr library Phenotype GeneRIF Predicted zscore
Set type: genes predicted for the term from their co-expression with genes already linked to it

Genes (73):
- ajuba (ajuba LIM protein)
- akap12b (A-kinase anchoring protein 12b)
- akt2 (AKT serine/threonine kinase 2)
- alcamb (activated leukocyte cell adhesion molecule b)
- amotl2a (angiomotin like 2a)
- arf1 (ARF GTPase 1)
- aspm (assembly factor for spindle microtubules)
- cd2ap (CD2 associated protein)
- cemip2 (cell migration inducing hyaluronidase 2)
- cers2b (ceramide synthase 2b)
- chd7 (chromodomain helicase DNA binding protein 7)
- col18a1a (collagen type XVIII alpha 1 chain a)
- csad (cysteine sulfinic acid decarboxylase)
- ctcf (CCCTC-binding factor (zinc finger protein))
- ctnna1 (catenin alpha 1)
- cxadr (CXADR cell adhesion molecule)
- dld (deltaD)
- dock1 (dedicator of cytokinesis 1)
- dusp6 (dual specificity phosphatase 6)
- dvl2 (dishevelled segment polarity protein 2)
- elavl1a (ELAV like RNA binding protein 1a)
- enc3 (ectodermal-neural cortex 3)
- ephb4a (eph receptor B4a)
- ephb4b (eph receptor B4b)
- esco2 (establishment of sister chromatid cohesion N-acetyltransferase 2)
- fgf3 (fibroblast growth factor 3)
- fgfr1a (fibroblast growth factor receptor 1a)
- foxa3 (forkhead box A3)
- frem1b (Fras1 related extracellular matrix 1b)
- fzd7a (frizzled class receptor 7a)
- fzd7b (frizzled class receptor 7b)
- gata6 (GATA binding protein 6)
- gfpt1 (glutamine--fructose-6-phosphate transaminase 1)
- gli2b (GLI family zinc finger 2b)
- gpc4 (glypican 4)
- gspt1l (G1 to S phase transition 1, like)
- hcfc1a (host cell factor C1a)
- heatr1 (HEAT repeat containing 1)
- hmcn2 (hemicentin 2)
- igf2bp1 (insulin like growth factor 2 mRNA binding protein 1)
- ism1 (isthmin 1)
- krt8 (keratin 8)
- lama1 (laminin subunit alpha 1)
- lamb1a (laminin subunit beta 1a)
- lfng (LFNG O-fucosylpeptide 3-beta-N-acetylglucosaminyltransferase)
- met (MET proto-oncogene, receptor tyrosine kinase)
- myh9a (myosin, heavy chain 9a, non-muscle)
- ncaph (non-SMC condensin I complex, subunit H)
- net1 (neuroepithelial cell transforming 1)
- notch3 (notch receptor 3)
- nucleolin (nucleolin multifunctional protein)
- panx1a (pannexin 1a)
- pard6gb (par-6 family cell polarity regulator gamma b)
- plxnb2a.1 (plexin b2a, tandem duplicate 1)
- ptch2 (patched 2)
- rab11a (RAB11a, member RAS oncogene family)
- rad21a (RAD21 cohesin complex component a)
- rarab (retinoic acid receptor, alpha b)
- rock2a (rho-associated, coiled-coil containing protein kinase 2a)
- ror2 (receptor tyrosine kinase-like orphan receptor 2)
- sall4 (spalt-like transcription factor 4)
- sec31a (SEC31 homolog A, COPII coat complex component)
- smarca4a (SWI/SNF related BAF chromatin remodeling complex subunit ATPase 4a)
- smarcc1a (SWI/SNF related BAF chromatin remodeling complex subunit C1a)
- smo (smoothened, frizzled class receptor)
- tjp3 (tight junction protein 3)
- tnpo2a (transportin 2a)
- vangl2 (VANGL planar cell polarity protein 2)
- vclb (vinculin b)
- wls (Wnt ligand secretion mediator)
- wnt5b (wingless-type MMTV integration site family, member 5b)
- yap1 (Yes1 associated transcriptional regulator)
- ybx1 (Y box binding protein 1)

Set: facial nerve formation
